Organism: Homo sapiens
Source: Human Phenotype Ontology gene annotations

Genes with this phenotype in their diseases (1):
- PNP (purine nucleoside phosphorylase): purine nucleoside phosphorylase deficiency (OMIM:613179, 1/1)

Phenotype: Elevated urinary inosine level
The amount of inosine in the urine, normalized for urine concentration, is above the upper limit of normal.
Identifier: HP:0040422
Parent terms: is a Abnormal urinary inosine level
